Disease: Genetic hyperferritinemia without iron overload
Species: Homo sapiens
Database: Orphanet rare diseases and associated genes
Description: Genetic hyperferritinemia without iron overload is a rare biological anomaly defined as high serum ferritin levels without elevations of transferrin saturation, tissue or serum iron and characterized by an apparently asymptomatic clinical phenotype.
Identifier: ORPHA:254704
Parent terms: is a Biological anomaly without phenotypic characterization

Associated genes (1):
- FTL (ferritin light chain): disease-causing germline mutation(s), PMID:19176363
